alopecia, neurologic defects, and endocrinopathy syndrome
Rattus norvegicus, Rat Genome Database disease ontology annotations

A syndrome characterized by alopecia, neurologic defects, and endocrinopathy that has material basis in homozygous or compound heterozygous mutation in the RBM28 gene on chromosome 7q32.1.

Identifier: DOID:0112244
Synonyms: alopecia-progressive neurological defect-endocrinopathy syndrome; ANES; ANE syndrome; RBM28-related condition
Parent terms: is a autosomal recessive disease; is a intellectual disability; is a syndrome; is a endocrine system disease; is a alopecia
Evidence codes: ISO sequence orthology

Genes annotated directly (1):
- Rbm28 (RNA binding motif protein 28): ISO from CTD; ISO from OMIM; ISO from ClinVar PMID:25741868
